GO term: tryptophanyl-tRNA aminoacylation
Species: Xenopus laevis
Database: Gene Ontology annotations
Description: The process of coupling tryptophan to tryptophanyl-tRNA, catalyzed by tryptophanyl-tRNA synthetase. The tryptophanyl-tRNA synthetase is a class-I synthetase. The activated amino acid is transferred to the 2'-OH group of a tryptophan-accetping tRNA. The 2'-O-aminoacyl-tRNA will ultimately migrate to the 3' position via transesterification.
Identifier: GO:0006436
Parent terms: is a tRNA aminoacylation for protein translation
Aspect: biological process
Evidence codes: IEA electronic annotation

Genes annotated directly: acts upstream of or within, IEA (4):
- wars1.L (tryptophanyl-tRNA synthetase 1 L homeolog)
- wars1.S (tryptophanyl-tRNA synthetase 1 S homeolog)
- wars2.L (tryptophanyl tRNA synthetase 2, mitochondrial L homeolog)
- wars2.S (tryptophanyl tRNA synthetase 2, mitochondrial S homeolog)
